Organism: Homo sapiens
Source: Harmonizome dataset CTD Gene-Chemical Interactions
Set type: chemical
Association: gene-chemical associations by manual literature curation
Measurement: association by literature curation

Genes (7):
NPPB, GSR, CASP3, NPM1, ABCC1, XIAP, KCNH2

Gene list: Idarubicin
An anthracycline antibiotic that has formula C26H27NO9. (Chemical Entities of Biological Interest Ontology, CHEBI_42068)
Link: http://ctdbase.org/detail.go?type=chem&acc=D015255
